Allochrocebus lhoesti: curated Gene Ontology annotations
Source: UniProt-GOA
Evidence codes: ISS sequence or structural similarity

C-C chemokine receptor activity (molecular function, GO:0016493)
- CCR5 (C-C chemokine receptor type 5): enables, ISS

external side of plasma membrane (cellular component, GO:0009897)
- CCR5: located in, ISS
